# hsa-let-7e

Organism: Homo sapiens
Source: miRecords validated targets

Validated targets (5):
- HMGA2 (high mobility group AT-hook 2): PMID 17437991
- RABGAP1L (RAB GTPase activating protein 1 like): PMID 19939273
- WNT1 (Wnt family member 1): PMID 19398721
- SMC1A (structural maintenance of chromosomes 1A): PMID 15131085
- DAD1 (defender against cell death 1): PMID 19939273
